# chr17 69099542 69099632

Organism: Homo sapiens
Source: miEAA, miRBase Cluster precursor

microRNAs (2):
hsa-mir-4524a hsa-mir-4524b
